Organism: Mus musculus
Source: Gene Ontology annotations
Aspect: biological process
Evidence codes: IDA direct assay; IEA electronic annotation; ISO sequence orthology; ISS sequence or structural similarity

Genes annotated directly (2):
- Nppc (natriuretic peptide type C): involved in, IDA PMID:22987720
- Tshr (thyroid stimulating hormone receptor): involved in, ISS; IEA; ISO

Further genes annotated to more specific terms (3):
Rplp0, Slc5a5, Tifab

GO term: cellular response to glycoprotein
Any process that results in a change in state or activity of a cell (in terms of movement, secretion, enzyme production, gene expression, etc.) as a result of a glycoprotein stimulus.
Identifier: GO:1904588
Synonyms: cellular response to glycoproteins
Parent terms: is a cellular response to oxygen-containing compound; is a response to glycoprotein
Child terms with annotated genes: cellular response to Thyroid stimulating hormone (3)
